TGFBR2 (Homo sapiens): relations recorded in MSigDB transcription factor motif sets

TGFBR2 has its expression controlled by ELK1; ETS2; JUN; REPIN1; TFAP4; TFCP2; ZBTB18.